Organism: Drosophila melanogaster
Source: FlyEnrichr library GO Biological Process GeneRIF
Set type: genes linked to the term through PubMed papers that mention both

Genes (9):
Blimp-1, Dis3, ftz-f1, mio, mtTFB2, Nup44A, shd, Tctp, Uba1

Gene set: regulation of multicellular organism growth (GO:0040014)
